# regulation of secondary heart field cardioblast proliferation

Organism: Homo sapiens
Source: Harmonizome dataset GO Biological Process Annotations
Set type: biological process
Association: gene-biological process associations from curated gene annotations
Measurement: association by literature curation

Any process that modulates the frequency, rate or extent of cardioblast proliferation in the second heart field. A cardioblast is a cardiac precursor cell. It is a cell that has been committed to a cardiac fate, but will undergo more cell division rather than terminally differentiating. The secondary heart field is the region of the heart that will form the majority of the mesodermal component of the right ventricle, the arterial pole (outflow tract) and the venous pole (inflow tract). (Gene Ontology, GO_0003266)

Genes (8):
CTNNB1 EYA1 HAND2 HES1 ISL1 SIX1 TBX1 TBX5

Link: http://amigo.geneontology.org/amigo/term/GO:0003266
